# interleukin-22-mediated signaling pathway

Organism: Rattus norvegicus
Source: Gene Ontology annotations
Aspect: biological process
Evidence codes: IEA electronic annotation

The series of molecular signals initiated by interleukin-22 binding to its receptor on the surface of a target cell, and ending with the regulation of a downstream cellular process, e.g. transcription.

Genes annotated directly (2):
- Il22ra1 (interleukin 22 receptor subunit alpha 1): involved in, IEA
- Il22ra2 (interleukin 22 receptor subunit alpha 2): involved in, IEA

Identifier: GO:0140865
Synonyms: IL-22-mediated signaling pathway; interleukin-22-mediated signalling pathway
Parent terms: is a cytokine-mediated signaling pathway
